Organism: Homo sapiens
Source: Enrichr library DisGeNET
Set type: genes associated with a disease
Resource: https://www.disgenet.org

Genes (33):
ABCB4, ABCC2, ABCG2, CCL5, CD3D, CD80, CDH5, CLEC16A, CXCL10, CXCL9, CXCR5, DENND1B, ENTPD2, HIF1A, ICAM3, IGFBP1, IL12A, IL12B, IL7R, KRT7, LOX, LOXL2, MMEL1, NFKB1, NSA2,
SLC4A2, SLC51A, SLC51B, SPIB, STAT4, TNFRSF1A, TYK2, UBD

Gene list: Biliary Cirrhosis, Secondary
